# central pontine myelinolysis

Organism: Mus musculus
Source: Alliance of Genome Resources disease annotations
Evidence codes: IEA electronic annotation

A demyelination disease that is characterized by severe damage to the myelin sheath of the pons' nerve cells and has symptom acute paralysis, has symptom dysphagia, and has symptom dysarthria.

Associated genes (2):
- Aqp4 (aquaporin 4): marker via orthology, IEA based on AQP4 (Hsa)
- Aqp1 (aquaporin 1): marker via orthology, IEA based on AQP1 (Hsa)

Identifier: DOID:636
Synonyms: central pontine myelinoclasis; extrapontine myelinoclases; extrapontine myelinoclasis; extrapontine myelinolysis; osmotic demyelination syndrome
Parent terms: is a demyelinating disease; is a Metabolic Brain Diseases
